# Sympathoadrenal cell, Adrenal gland

Organism: Homo sapiens
Source: CellMarker 2.0
Tissue: Adrenal gland
Condition: normal

Marker genes (6):
- STMN2 (stathmin 2): experiment (PMID 34493726)
- HAND1 (heart and neural crest derivatives expressed 1): experiment (PMID 34493726)
- CARTPT (CART prepropeptide): experiment (PMID 34493726)
- PHOX2A (paired like homeobox 2A): experiment (PMID 34493726)
- PHOX2B (paired like homeobox 2B): experiment (PMID 34493726)
- GATA3 (GATA binding protein 3): experiment (PMID 34493726)

Papers: Single-nuclei transcriptomes from human adrenal gland reveal distinct cellular identities of low and high-risk neuroblastoma tumors. Nature communications 2021 (PMID 34493726)
